antigen processing and presentation of polysaccharide antigen via MHC class II
Rattus norvegicus, Gene Ontology annotations

The process in which an antigen-presenting cell expresses a polysaccharide antigen on its cell surface in association with an MHC class II protein complex.

Identifier: GO:0002505
Synonyms: polysaccharide antigen processing and presentation via MHC class II
Parent terms: is a antigen processing and presentation of peptide or polysaccharide antigen via MHC class II
Aspect: biological process
Evidence codes: IEA electronic annotation; ISO sequence orthology; ISS sequence or structural similarity

Genes annotated directly (1):
- Arl8b (ARF like GTPase 8B): involved in, ISS; IEA; ISO
